Gene list: MP:0002260 abnormal thyroid cartilage morphology
Species: Mus musculus
Database: Enrichr library MGI Mammalian Phenotype 2017
Set type: genes associated with a phenotype

Genes (17):
- Aldh1a2 (aldehyde dehydrogenase family 1, subfamily A2)
- Bmp5 (bone morphogenetic protein 5)
- Bmp7 (bone morphogenetic protein 7)
- Bmper (BMP-binding endothelial regulator)
- Chrd (chordin)
- Dlx6 (distal-less homeobox 6)
- Eya1 (EYA transcriptional coactivator and phosphatase 1)
- Fbln1 (fibulin 1)
- Fgfrl1 (fibroblast growth factor receptor-like 1)
- Foxc1 (forkhead box C1)
- Hoxa3 (homeobox A3)
- Tbx1 (T-box 1)
- Pax9 (paired box 9)
- Pkd1 (polycystin 1, transient receptor potential channel interacting)
- Rai1 (retinoic acid induced 1)
- Rara (retinoic acid receptor, alpha)
- Satb2 (special AT-rich sequence binding protein 2)
